Gene list: decidualization
Species: Homo sapiens
Database: Harmonizome dataset GO Biological Process Annotations 2015
Description: The cellular and vascular changes occurring in the endometrium of the pregnant uterus just after the onset of blastocyst implantation. This process involves the proliferation and differentiation of the fibroblast-like endometrial stromal cells into large, polyploid decidual cells that eventually form the maternal component of the placenta. (Gene Ontology, GO_0046697)
Link: http://amigo.geneontology.org/amigo/term/GO:0046697
Set type: biological process

Genes (17):
- BSG (basigin (Ok blood group))
- VDR (vitamin D receptor)
- CTSV (cathepsin V)
- GHSR (growth hormone secretagogue receptor)
- LIF (LIF interleukin 6 family cytokine)
- CYP27B1 (cytochrome P450 family 27 subfamily B member 1)
- DEDD (death effector domain containing)
- GHRL (ghrelin and obestatin prepropeptide)
- STC2 (stanniocalcin 2)
- CTSB (cathepsin B)
- JUNB (JunB proto-oncogene, AP-1 transcription factor subunit)
- PTGS2 (prostaglandin-endoperoxide synthase 2)
- PPARD (peroxisome proliferator activated receptor delta)
- SPP1 (secreted phosphoprotein 1)
- EPOR (erythropoietin receptor)
- STC1 (stanniocalcin 1)
- GJB2 (gap junction protein beta 2)
